# ZBTB43 (zinc finger and BTB domain containing 43)

Organism: Homo sapiens
Source: ChEA3 tissue library, lung
Content: genes co-expressed with the factor in samples of this tissue

Co-expressed genes (300):
KLF6, CLK3, CREBRF, RORA, KMT2E, PTPN2, KLHL28, CYP20A1, SGK3, ZNF394, PTGER4, PLIN5, PNPLA8, IRF1, ZNF250, SP100, DUSP10, HBP1, RBM48, PNRC1, RHOH, DNAJB1, TNFAIP8, KCNA3, REL,
RSRP1, TMEM106A, CYTIP, EIF4E, RLF, MORC3, MYLIP, GABPB1, USP4, COQ10B, MR1, ZC3H12D, ZNF136, DUSP1, QTMAN, PPP3CC, ALOX5AP, ZC3HAV1, MPZL3, CCNH, DEDD2, DUSP2, GPBP1, RASGEF1B, MYO1G,
PELI1, KCNE1, SCAPER, ZBTB25, GBP2, BTG1, TBCCD1, FRMD4B, SYTL3, TANK, ZC3H12A, KMO, KRABD5, NOD2, CRLF3, CCSER2, ZNF430, ARID5A, ZNF766, PRDM1, ELMO1, LY9, HYCC2, ITK, CD28,
TNFRSF9, STK17A, TNFSF14, TM2D3, TSC22D3, CD53, SERTAD1, CMTM7, ARL11, STAT5A, TNFRSF1B, PPP1R15A, TOPORS, ZRSR2, SMAP2, CCDC186, HELB, CLUHP3, FOXP1, HERPUD2, C9orf78, CYRIA, RASGRP1, ZNF665, RNF125,
BMAL1, ARAP2, USP15, TMEM170A, RHBDD2, BTG3, PRKCH, LINS1, RAB27A, RSBN1, CYLD, PIM1, ARID4B, FOXO1, CARINH, SLFN12L, CORO7, ANKRD37, HECA, LCP1, KLRD1, CDC42SE2, RP11-437B10.1, ZMYM5, PIK3IP1,
OTUD7A, UBE2D3, ARHGAP25, PIGP, ELF1, HYPK, LRRC8C, ADORA2A, RASSF5, ARSG, ADGRE5, ISG20, CCDC66, RGPD5, FEM1C, CFAP221, RP5-1000K24.2, ZNHIT3, PIK3R5, ITPKB, FBXO42, OASL, TPK1, MAP3K8, ACSL6,
P2RX4, RPS6KA5, PLCL2, ANKRD44, PPP2R2B, PDE4C, TYW5, GGNBP2, ADRB2, ANKRD12, TOGARAM1, ZBTB16, TET2, CENPC, WTAP, MCOLN2, IGHVII-30-43, EPC1, LRP2BP, WHAMM, JMJD6, TLE4, CXorf38, RIC3, MAP3K13,
PARP8, LAIR1, UBC, ARHGAP15, RASSF1, RUBCN, TRIM22, BCAS3, P2RX7, SELPLG, CRTAM, RP11-16E23.4, ACAP1, NFKB1, IL21R, CCDC144BP, RRN3P1, PRXL2C, CORO2A, SYS1, PDE12, CEACAM21, RUNX3, IKZF1, INPP5B,
IL10RA, PDE3B, SLA, NFKBIA, SLC4A1AP, TTC39B, EBLN2, CD101, GPR155, TUT7, RIPK2, STX11, PBX4, TAF3, ITGB2, TERF2IP, CD6, TBX21, THUMPD1, PIK3AP1, JMJD1C, LAPTM5, RSRC2, CERS5, DRC2,
DUSP18, EVI2B, GFI1, HSPA1B, PILRA, FAM227A, KLHL21, ZNF440, SIAH2, ZNF831, TOMM20P2, FNBP1, RP11-705C15.2, SLC26A8, ZNF91, LITAF, ZNF564, FAS, FRG1HP, TCAF2, ZNF568, ZNF331, ZNF713, P2RY10, GLRA3,
GADD45B, CASP8, LYST, PUS10, SLC16A10, ZNF844, ATP6V0D1, NCKAP1L, MGAT4A, SARAF, NFIL3, IER5, C1orf162, PRAM1, SPN, LAX1, CYTH1, FBP1, CEP85L, ZNF793, ID2, HAVCR2, AK9, CCDC171, TRIM4,
KDM4C, WDR7, CLEC2B, TAP1, SLC7A5P2, ZNF675, RP11-646I6.3, LPXN, SLC2A3, SLC15A4, RPA4, ITPRIPL1, DELEC1, ESYT3, A1BG, KIAA2012, CD300C, RP11-61L23.2, DDHD1, AGO3, RAB8B, ZNF555, GNA13, HINFP, ARHGEF3
